Organism: Mus musculus
Source: Alliance of Genome Resources curated wild-type expression
Aspect: anatomical structure

Genes expressed here (148):
- 2210408I21Rik (RIKEN cDNA 2210408I21 gene): (TS28, knock-in reporter) PMID:24194600
- Actg1 (actin, gamma, cytoplasmic 1): (TS28, knock-in reporter) PMID:24194600
- Acvr1 (activin A receptor, type 1): (TS28, knock-in reporter) PMID:24194600
- Adamts15 (ADAM metallopeptidase with thrombospondin type 1 motif 15): (TS28, knock-in reporter) PMID:24194600
- Adcy6 (adenylate cyclase 6): (TS28, knock-in reporter) PMID:24194600
- Adipoq (adiponectin, C1Q and collagen domain containing): (TS28, knock-in reporter) PMID:24194600; (TS28, northern) PMID:12588883
- Adra2a (adrenergic receptor, alpha 2a): (TS28, knock-in reporter) PMID:24194600
- Afap1l2 (actin filament associated protein 1-like 2): (TS28, knock-in reporter) PMID:24194600
- Ahsg (alpha-2-HS-glycoprotein): (TS28, knock-in reporter) PMID:24194600
- Ankfy1 (ankyrin repeat and FYVE domain containing 1): (TS28, knock-in reporter) PMID:24194600
- Antkmt (adenine nucleotide translocase lysine methyltransferase): (TS28, knock-in reporter) PMID:24194600
- Aplnr (apelin receptor): (TS28, knock-in reporter) PMID:24194600
- Arap1 (ArfGAP with RhoGAP domain, ankyrin repeat and PH domain 1): (TS28, knock-in reporter) PMID:24194600
- Arhgef12 (Rho guanine nucleotide exchange factor 12): (TS28, knock-in reporter) PMID:24194600
- Arhgef15 (Rho guanine nucleotide exchange factor 15): (TS28, knock-in reporter) PMID:24194600
- Arih2 (ariadne RBR E3 ubiquitin protein ligase 2): (TS28, knock-in reporter) PMID:24194600
- Arl15 (ADP-ribosylation factor-like 15): (TS28, western) PMID:37773757
- Bacc1 (BPTF associated chromatin complex component 1): (TS28, knock-in reporter) PMID:24194600
- Baiap2 (brain-specific angiogenesis inhibitor 1-associated protein 2): (TS28, knock-in reporter) PMID:24194600
- C1qtnf7 (C1q and tumor necrosis factor related protein 7): (TS28, knock-in reporter) PMID:24194600
- C9orf72 (C9orf72, member of C9orf72-SMCR8 complex): (TS28, knock-in reporter) PMID:24194600
- Cacnb2 (calcium channel, voltage-dependent, beta 2 subunit): (TS28, knock-in reporter) PMID:24194600
- Casc3 (exon junction complex subunit): (TS28, knock-in reporter) PMID:24194600
- Caskin2 (CASK-interacting protein 2): (TS28, knock-in reporter) PMID:24194600
- Ccl9 (C-C motif chemokine ligand 9): (TS28, knock-in reporter) PMID:24194600
- Cdan1 (codanin 1): (TS28, knock-in reporter) PMID:24194600
- Cdk9 (cyclin dependent kinase 9): (TS28, knock-in reporter) PMID:24194600
- Cdkn1a (cyclin dependent kinase inhibitor 1A): (TS28, knock-in reporter) PMID:24194600
- Cebpa (CCAAT/enhancer binding protein alpha): (TS28, northern) PMID:12588883
- Cfap68 (cilia and flagella associated protein 68): (TS28, knock-in reporter) PMID:24194600
- Cilk1 (ciliogenesis associated kinase 1): (TS28, knock-in reporter) PMID:24194600
- Cldn18 (claudin 18): (TS28, knock-in reporter) PMID:24194600
- Col6a1 (collagen, type VI, alpha 1): (TS28, northern) PMID:8853993
- Col6a2 (collagen, type VI, alpha 2): (TS28, knock-in reporter) PMID:24194600
- Cops7a (COP9 signalosome subunit 7A): (TS28, knock-in reporter) PMID:24194600
- Cox15 (cytochrome c oxidase assembly protein 15): (TS28, knock-in reporter) PMID:24194600
- Ctdspl (CTD small phosphatase like): (TS28, knock-in reporter) PMID:24194600
- Cul5 (cullin 5): (TS28, knock-in reporter) PMID:24194600
- Cxcl12 (C-X-C motif chemokine ligand 12): (TS28, knock-in reporter) PMID:24194600
- Dctn2 (dynactin 2): (TS28, knock-in reporter) PMID:24194600
- Ddit3 (DNA-damage inducible transcript 3): (TS28, knock-in reporter) PMID:24194600
- Dlg5 (discs large MAGUK scaffold protein 5): (TS28, knock-in reporter) PMID:24194600
- Dmp1 (dentin matrix protein 1): (TS28, knock-in reporter) PMID:24194600
- Dpm3 (dolichyl-phosphate mannosyltransferase polypeptide 3): (TS28, knock-in reporter) PMID:24194600
- Dram1 (DNA-damage regulated autophagy modulator 1): (TS28, knock-in reporter) PMID:24194600
- Eif2b4 (eukaryotic translation initiation factor 2B, subunit 4 delta): (TS28, knock-in reporter) PMID:24194600
- Erf (Ets2 repressor factor): (TS28, knock-in reporter) PMID:24194600
- F13a1 (coagulation factor XIII, A1 subunit): (TS28, knock-in reporter) PMID:24194600
- Fabp4 (fatty acid binding protein 4, adipocyte): (TS28, northern) PMID:12588883
- Fam20a (FAM20A, golgi associated secretory pathway pseudokinase): (TS28, knock-in reporter) PMID:24194600
- Fam20c (FAM20C, golgi associated secretory pathway kinase): (TS28, knock-in reporter) PMID:24194600
- Fasn (fatty acid synthase): (TS28, northern) PMID:12588883
- Fbxl22 (F-box and leucine-rich repeat protein 22): (TS28, knock-in reporter) PMID:24194600
- Fjx1 (four jointed box 1): (TS28, knock-in reporter) PMID:24194600
- Fndc3b (fibronectin type III domain containing 3B): (TS28, knock-in reporter) PMID:24194600
- Fscn1 (fascin actin-bundling protein 1): (TS28, knock-in reporter) PMID:24194600
- Fzd2 (frizzled class receptor 2): (TS28, knock-in reporter) PMID:24194600
- Fzd4 (frizzled class receptor 4): (TS28, knock-in reporter) PMID:24194600
- Ghrh (growth hormone releasing hormone): (TS28, knock-in reporter) PMID:24194600
- Gjc1 (gap junction protein, gamma 1): (TS28, knock-in reporter) PMID:24194600
- Gpr20 (G protein-coupled receptor 20): (TS28, knock-in reporter) PMID:24194600
- Gpx1 (glutathione peroxidase 1): (TS28, knock-in reporter) PMID:24194600
- Hacl1 (2-hydroxyacyl-CoA lyase 1): (TS28, knock-in reporter) PMID:24194600
- Hddc3 (HD domain containing 3): (TS28, knock-in reporter) PMID:24194600
- Herpud2 (HERPUD family member 2): (TS28, knock-in reporter) PMID:24194600
- Ifng (interferon gamma): (TS28, knock-in reporter) PMID:24194600
- Igf2bp2 (insulin-like growth factor 2 mRNA binding protein 2): (TS28, western) PMID:25863250
- Ikzf5 (IKAROS family zinc finger 5): (TS28, knock-in reporter) PMID:24194600
- Il6ra (interleukin 6 receptor, alpha): (TS28, knock-in reporter) PMID:24194600
- Inf2 (inverted formin, FH2 and WH2 domain containing): (TS28, knock-in reporter) PMID:24194600
- Ippk (inositol 1,3,4,5,6-pentakisphosphate 2-kinase): (TS28, knock-in reporter) PMID:24194600
- Jazf1 (JAZF zinc finger 1): (TS28, knock-in reporter) PMID:24194600
- Kcna1 (potassium voltage-gated channel, shaker-related subfamily, member 1): (TS28, knock-in reporter) PMID:24194600
- Klf9 (Kruppel-like transcription factor 9): (TS28, knock-in reporter) PMID:24194600
- Krit1 (KRIT1, ankyrin repeat containing): (TS28, knock-in reporter) PMID:24194600
- Lama4 (laminin, alpha 4): (TS28, knock-in reporter) PMID:24194600
- Lamtor1 (late endosomal/lysosomal adaptor, MAPK and MTOR activator 1): (TS28, knock-in reporter) PMID:24194600
- Lep (leptin): (TS28, northern) PMID:12588883
- Lgi4 (leucine-rich repeat LGI family, member 4): (TS28, knock-in reporter) PMID:24194600
- Lipe (lipase E, hormone sensitive type): (TS28, knock-in reporter) PMID:24194600
- Lrrc8a (leucine rich repeat containing 8A VRAC subunit A): (TS28, knock-in reporter) PMID:24194600
- Lum (lumican): (TS28, knock-in reporter) PMID:24194600
- Mbd6 (methyl-CpG binding domain protein 6): (TS28, knock-in reporter) PMID:24194600
- Mcam (melanoma cell adhesion molecule): (TS28, knock-in reporter) PMID:24194600
- Mettl28 (methyltransferase like 28): (TS28, knock-in reporter) PMID:24194600
- Micos13 (mitochondrial contact site and cristae organizing system subunit 13): (TS28, knock-in reporter) PMID:24194600
- Mid1ip1 (Mid1 interacting protein 1 (gastrulation specific G12-like (zebrafish))): (TS28, knock-in reporter) PMID:24194600
- Mpzl1 (myelin protein zero-like 1): (TS28, knock-in reporter) PMID:24194600
- Ncoa1 (nuclear receptor coactivator 1): (TS28, knock-in reporter) PMID:24194600
- Ncoa5 (nuclear receptor coactivator 5): (TS28, knock-in reporter) PMID:24194600
- Ncoa7 (nuclear receptor coactivator 7): (TS28, knock-in reporter) PMID:24194600
- Nfil3 (nuclear factor, interleukin 3, regulated): (TS28, knock-in reporter) PMID:24194600
- Notch3 (notch 3): (TS28, knock-in reporter) PMID:24194600
- Npr3 (natriuretic peptide receptor 3): (TS28, knock-in reporter) PMID:24194600
- Nudt14 (nudix hydrolase 14): (TS28, knock-in reporter) PMID:24194600
- Oxtr (oxytocin receptor): (TS28, knock-in reporter) PMID:24194600
- Pccb (propionyl Coenzyme A carboxylase, beta polypeptide): (TS28, knock-in reporter) PMID:24194600
- Phc3 (polyhomeotic 3): (TS28, knock-in reporter) PMID:24194600
- Plat (plasminogen activator, tissue): (TS28, knock-in reporter) PMID:24194600
- Plcb4 (phospholipase C, beta 4): (TS28, knock-in reporter) PMID:24194600
- Plin4 (perilipin 4): (TS28, knock-in reporter) PMID:24194600
- Pmch (pro-melanin-concentrating hormone): (TS28, knock-in reporter) PMID:24194600
- Prelp (proline arginine-rich end leucine-rich repeat): (TS28, knock-in reporter) PMID:24194600
- Prkcq (protein kinase C, theta): (TS28, knock-in reporter) PMID:24194600
- Prodh (proline dehydrogenase): (TS28, knock-in reporter) PMID:24194600
- Prpf18 (pre-mRNA processing factor 18): (TS28, knock-in reporter) PMID:24194600
- Prr15l (proline rich 15-like): (TS28, knock-in reporter) PMID:24194600
- Psen1 (presenilin 1): (TS28, knock-in reporter) PMID:24194600
- Psme1 (proteasome (prosome, macropain) activator subunit 1 (PA28 alpha)): (TS28, knock-in reporter) PMID:24194600
- Ptpdc1 (protein tyrosine phosphatase domain containing 1): (TS28, knock-in reporter) PMID:24194600
- Ptprs (protein tyrosine phosphatase receptor type S): (TS28, knock-in reporter) PMID:24194600
- Pum2 (pumilio RNA-binding family member 2): (TS28, knock-in reporter) PMID:24194600
- Pygo2 (pygopus 2): (TS28, knock-in reporter) PMID:24194600
- R3hdm1 (R3H domain containing 1): (TS28, knock-in reporter) PMID:24194600
- Rabl6 (RAB, member RAS oncogene family-like 6): (TS28, knock-in reporter) PMID:24194600
- Ranbp2 (RAN binding protein 2): (TS28, knock-in reporter) PMID:24194600
- Rasd1 (RAS, dexamethasone-induced 1): (TS28, knock-in reporter) PMID:24194600
- Rbp4 (retinol binding protein 4, plasma): (TS28, knock-in reporter) PMID:24194600
- Retn (resistin): (TS28, northern) PMID:12588883
- Retsat (retinol saturase (all trans retinol 13,14 reductase)): (TS28, knock-in reporter) PMID:24194600
- Rmp64 (ribonuclease MRP subunit p64): (TS28, knock-in reporter) PMID:24194600
- Rnf10 (ring finger protein 10): (TS28, knock-in reporter) PMID:24194600
- Scd1 (stearoyl-Coenzyme A desaturase 1): (TS28, northern) PMID:12588883
- Sgpl1 (sphingosine phosphate lyase 1): (TS28, knock-in reporter) PMID:24194600
- Sik1 (salt inducible kinase 1): (TS28, knock-in reporter) PMID:24194600
- Slc25a25 (solute carrier family 25 (mitochondrial carrier, phosphate carrier), member 25): (TS28, knock-in reporter) PMID:24194600
- Slc39a7 (solute carrier family 39 (zinc transporter), member 7): (TS28, knock-in reporter) PMID:24194600
- Smim8 (small integral membrane protein 8): (TS28, knock-in reporter) PMID:24194600
- Snai2 (snail family zinc finger 2): (TS28, knock-in reporter) PMID:24194600
- Snx27 (sorting nexin family member 27): (TS28, knock-in reporter) PMID:24194600
- Socs1 (suppressor of cytokine signaling 1): (TS28, knock-in reporter) PMID:24194600
- Ssbp2 (single-stranded DNA binding protein 2): (TS28, knock-in reporter) PMID:24194600
- Syne3 (spectrin repeat containing, nuclear envelope family member 3): (TS28, knock-in reporter) PMID:24194600
- Synm (synemin, intermediate filament protein): (TS28, knock-in reporter) PMID:24194600
- Thbs1 (thrombospondin 1): (TS28, knock-in reporter) PMID:24194600
- Tm4sf4 (transmembrane 4 superfamily member 4): (TS28, knock-in reporter) PMID:24194600
- Tmem106b (transmembrane protein 106B): (TS28, knock-in reporter) PMID:24194600
- Tmem119 (transmembrane protein 119): (TS28, knock-in reporter) PMID:24194600
- Tmem184b (transmembrane protein 184b): (TS28, knock-in reporter) PMID:24194600
- Tmub2 (transmembrane and ubiquitin-like domain containing 2): (TS28, knock-in reporter) PMID:24194600
- Vps39 (VPS39 HOPS complex subunit): (TS28, knock-in reporter) PMID:24194600
- Vti1a (vesicle transport through interaction with t-SNAREs 1A): (TS28, knock-in reporter) PMID:24194600
- Vwa1 (von Willebrand factor A domain containing 1): (TS28, knock-in reporter) PMID:24194600
- Wtip (WT1 interacting protein): (TS28, knock-in reporter) PMID:24194600
- Xk (X-linked Kx blood group antigen, Kell and VPS13A binding protein): (TS28, knock-in reporter) PMID:24194600
- Ypel3 (yippee like 3): (TS28, knock-in reporter) PMID:24194600
- Zhx3 (zinc fingers and homeoboxes 3): (TS28, knock-in reporter) PMID:24194600
- Zzef1 (zinc finger, ZZ-type with EF hand domain 1): (TS28, knock-in reporter) PMID:24194600

Structure: gonadal fat pad
Identifier: EMAPA:36668
Parent terms: is a fat pad
